Organism: Schizosaccharomyces pombe
Source: PomBase single-locus phenotype annotations

Genes whose perturbation gives this phenotype (4):
- swi3 (replication fork protection complex subunit Swi3): swi3-E39 (amino_acid_mutation, Not assayed or wild type, microscopy) PMID:20967229; swi3-E40 (amino_acid_mutation, Not assayed or wild type, microscopy) PMID:20967229; swi3-NBT7 (amino_acid_mutation, Not assayed or wild type, microscopy) PMID:20967229; 2 more
- hrk1 (haspin-like kinase Hrk1): hrk1delta (deletion, microscopy) PMID:28343969
- pds5: pds5-1 (disruption, Not assayed or wild type, microscopy) PMID:11598020; pds5delta (deletion, microscopy) PMID:28343969
- psc3 (mitotic cohesin complex non-SMC subunit Psc3): psc3-2T (unknown, Not assayed or wild type, microscopy) PMID:12750522

Further genes annotated to more specific terms (3):
mto1, sor1, snf21

Phenotype: abnormal mitotic sister chromatid cohesion
A cellular process phenotype in which mitotic sister chromatid cohesion is abnormal. Mitotic sister chromatid cohesion is the process in which the sister chromatids of a replicated chromosome are joined along the entire length of the chromosome, from their formation in S phase through metaphase during a mitotic cell cycle.
Identifier: FYPO:0006521
Synonyms: abnormal mitotic chromosome cohesion; abnormal mitotic sister chromatid cohesion during vegetative growth
Parent terms: is a abnormal chromosome organization; is a abnormal cellular component organization during vegetative growth; is a abnormal cellular process during vegetative growth; is a abnormal mitotic cell cycle process
Child terms with annotated genes: decreased sister chromatid cohesion along chromosome arms during mitotic interphase (3); increased split sister centromeres in early mitosis (1)
